H3K27me3 SK-N-SH hg19
Homo sapiens, Enrichr library ENCODE Histone Modifications 2015

Set type: genes marked by a histone modification in a cell type, from ChIP-seq
Resource: http://genome.ucsc.edu/ENCODE/downloads.html

Genes (2148):
LRP2, FIGLA, CADPS, GRM8, DLX4, PLEKHG1, CATSPERB, MIR4801, COL25A1, PPP1R3G, WWC2, LOC100505483, NRIP1, CEACAM16, PLXDC2, SIX6, STYK1, NR4A2, CGB7, SYT9, OR12D2, SLC7A14, LOC253962, TMEM196, OR52B2,
VSTM1, KRTAP26-1, MIR124-2, SHISAL2A, LOC653486, TBX1, VSTM2B, PRDM14, OR10Q1, LOC100507055, KLK5, LOC100507218, MKX, C3orf70, PLLP, DMRT2, OR5AC2, CXorf38, OR2G3, NEUROD2, CST11, UCP1, MECOM, TAAR8, LSR,
LOC440925, CNTN4, RXFP3, VIPR2, VSX2, ESPN, POTEC, TRH, KCNS3, IRF5, WTIP, SOX21, OR5E1P, COL12A1, NFATC2, ARFGEF3, FREM3, RNF212, TACR3, CFAP276, TMEM130, CITED1, EOMES, PCP4L1, MTNR1B,
ELMOD1, MYO5A, AR, PAX4, OR10V2P, RIPOR2, NTRK2, TMEM47, INPP4B, CRACDL, FGFR3, AKAIN1, POM121L2, VWA3B, WNT1, GABRE, EGR4, CA13, DRAXIN, F2R, MACF1, RHBDL3, LRRTM3, ODAD2, KCNK10,
MAPK4, DRC5, OR2W5, NDRG4, LRRTM1, ITGB4, PROK1, MED12L, SPON1, AQP4-AS1, SCNN1G, FZD10, CHSY3, COL8A1, MIR3663, GPR88, KCND3, MIR503, SQOR, KCNQ4, HCK, WNT3A, CUX1, SLC4A4, LOC441177,
PRR35, SCRT1, HNF1B, UGT8, SCIN, EPS8L1, GAS7, PCDH1, ST8SIA5, TMT1B, RGS9BP, CLDN7, SLCO2A1, COMP, PRKCZ, ABCC13, CRISPLD2, RETREG1, LHX6, NXPH2, EPHA7, UNC5D, PERP, LOC200726, SAMD12,
RIPK4, RAI2, AGTR1, EPHA1, ETNPPL, EFCC1, WNT7A, FAM133A, CDH13, MPZL2, FLJ32063, ASTN1, SNAR-B1, ST8SIA4, SLC6A1, TMEM260, MIR3666, BARX2, RCAN2, OTX2-AS1, KCND1, FLJ44511, SPX, PIK3R5, WNT5A,
P2RY1, NDN, HYCC1, CNTNAP2, CHAD, LOC100128264, C18orf63, PAX3, CIMAP3, EPPIN, CDC50B, DCAF12L1, TAFA2, KCNH1, PRDM13, UCN3, MYOCD, MCOLN3, TTPA, CYB5R2, C3orf80, PRRX1, KCNK9, OR4K14, TLL1,
ZDHHC2, KCNN1, NMU, NPSR1, SLC9A6, MIR503HG, TSPAN13, NRCAM, FOXI3, SFTPC, NKX6-2, DACH2, HS6ST3, OTX2, HOXA13, HSPA7, MYLK4, PKHD1L1, IKZF1, HOXA11-AS, ID4, LCE1B, CDK6, RNF144B, TNFRSF11A,
MGC12916, FMNL1, NAP1L6P, ERICH1, KLHL4, OR2A14, PROSER2, ATP8A2, RASGEF1C, TINCR, INHBB, PLEKHH2, GPR119, CEBPA, MYCL, ANKRD18A, EPS8, ATXN8OS, NKX1-2, P3H2, TMEM200C, SIGIRR, MT1G, OR1N2, NLRP12,
KIF19, CAMK2B, ENPP1, MYF6, CNR1, PTPN5, DOC2B, SLC9A2, TMEM178A, POMC, DGKG, MIR124-3, GPR139, TRABD2A, FAM89A, MIR3621, NKX3-2, ZDHHC11, PGR, SLC6A19, CDHR1, GRID1, FOXI2, PARM1, DLX2,
CHRD, LTK, SH2D1A, KANK1, HAO2, DEGS2, SH3GL3, HOXD13, FSCN2, NODAL, TNFRSF11B, SHISA9, MYF5, IGFBP1, SH3RF3, LHX9, OR5AP2, CA4, SLC16A12, EPB41L2, ACAN, NHSL2, EYA2, TRPC5, NPAS4,
MARCHF1, CLEC14A, COLEC12, LOC389332, DNAH11, FAM20A, IL17C, VAV3, FEZ1, PDE1C, YBX3P1, CBLN2, CD244, TBC1D30, KLHL33, COL2A1, SERPINB13, STAC2, RNF220, C1orf94, OR14I1, DSP, CRTAC1, DCBLD1, RAB38,
CYP4X1, DMRTA1, GATA6, PLA2G7, NTM, GABRB1, HELT, AMN, SYT6, ARID3C, FOXE1, GLIS3, CBLN1, SCNN1B, PON1, SELENOV, NHLH2, TMCC3, COL15A1, CLEC4GP1, SLC25A43, LOC100507651, TACR1, SYK, FOXQ1,
LRATD1, CDH8, GRID2, SYNDIG1, CFAP69, LY6H, KSR2, KLHL14, LOC145663, EMX2OS, TNFAIP3, TMEM132D, HCG4, LMX1A, ALOX5, RPRM, CYP4F11, LOC643923, POTEA, EPHA5, NICOL1, XKR4, LIPG, FAM3B, GALNTL6,
ISM1, ACOXL, ZNF804B, HPCA, KRTAP10-1, CD1D, BLVRB, CFD, POU3F2, UST, GALR1, TMEM215, GDF7, EMX2, SNAI3, RASL10A, CRCT1, CTTNBP2, FOXC2, MIR3185, DLX3, YBX2, NRN1, HPSE2, CA3,
DNAJC22, PDE4DIP, GJB2, TP73, CYP4F22, RNF126P1, ANKRD34C, ITM2A, ADAM6, LOC100287216, OSR1, TTYH1, RASGRF1, ST8SIA1, DCHS2, TMEM229A, CXCL5, STXBP6, CPNE5, FGF4, SPINT1, COL26A1, PDE10A, IL6, CD55,
STK32A, CASR, TRIM6-TRIM34, MT1M, OR6B2, TBC1D3, MGST1, SYT12, TEKT1, DENND1B, PROK2, C1QTNF12, CSMD3, C1orf159, MIR4500HG, LTF, GDPD5, FREM2, STC2, TAT, HUNK, GRIA2, LOC100507421, MLNR, TCF21,
CADM2, ADRA1B, DUOXA2, DHH, ESYT3, KCNAB1, KRTAP10-3, SFMBT1, IGFBP3, BMP8A, HCN1, AMZ1, DNER, MAL, LINC01551, FXYD7, C2CD4C, EREG, PSKH2, SGCZ, HBA2, OSR2, FA2H, PLXDC1, NCCRP1,
LINC00473, ACSS3, MIR1247, LOC728012, SOX14, FGF18, LRRC1, RASD1, CA7, LONRF3, ADAP1, FOXG1, LINC00588, KCNN2, PSD2, HDAC9, MAFB, ASCL1, MIR4740, CDH7, LOC144571, CPVL, MAMLD1, TFAP2D, FAT4,
OXR1, MCC, HAS1, FSTL4, PTH2R, FERMT1, SLC26A5, DBX1, LOC347411, HTRA1, OR5AU1, NXPH4, HRK, DYNC1I1, NMBR, SNTG2, RYR2, SORCS2, NMUR1, SH3GL2, AFF2, IGF2-AS, SPINK2, MEGF11, INSM1,
FGF13, RAI14, WFDC2, OR9Q2, FOXP2, RALYL, IL17RA, CRIPTO3, LOC100288974, ICAM1, CLEC2L, LRATD2, FOXD1, CHN2, CYP2A6, PYY, INSYN2A, HTR1B, PLEC, KIAA1217, TTLL10, VGLL2, MCOLN2, GSG1L, ELAPOR1,
YES1, SLC9A9, PALM2AKAP2, FOXD2, FLT1, ASCL4, CDH12, KCNMA1, DMRTA2, EGR3, KANK4, KCNG3, IGFL4, CDCA7L, VSX1, PYDC1, IL36A, SPHKAP, RGCC, GBX2, SFMBT2, GRIN3A, F5, SATB2, MIR3665,
RASAL3, PHOX2B, COL4A5, MIR31HG, MIR4526, FLJ36000, PRDM12, NGFR, CACNA1G, CREB3L1, LYPD1, OR9G9, LOC643802, NFIL3, ATP6V1C2, PCSK5, NPY5R, SYDE2, GABRA2, GIMAP1-GIMAP5, FAM110C, GRIN2C, EMILIN3, KCNJ3, FAM43A,
OR51D1, RSPO1, PPP2R2C, NDST4, GRIN3B, AGR3, LOC255130, SPHK1, AHR, EGR2, MIR3648-1, MFSD6L, COX6B2, TRPC6, LAMA3, IGF2BP1, BMP6, OPRK1, LMO3, MEFV, PIK3CD, MIR9-2HG, SGPP2, CBLN4, PPP1R1B,
MAD2L2, ILDR1, DSC3, POU3F4, ZNF516, C2CD4B, CORO2B, RND1, WIF1, CABP7, KLHL35, TNFSF14, PPFIA2, KRT72, HLF, SLC6A7, POU3F3, NTN4, PCDH17, SLC16A6, FAM47B, TREML4, TNK1, NELL1, MCTP1,
CGAS, TM6SF1, LOC440461, UNC13A, ISM2, PPP1R14C, DOCK3, ADRB3, IFITM10, RGS7, CAVIN1, NHS, ERBB4, TAGAP, PRICKLE1, KNDC1, CD177, COL24A1, CREG2, P2RX2, SLC4A11, BMP8B, CACNG3, RIMS1, DEUP1,
AJUBA, SPTBN4, ANO2, LINC00261, ROBO1, PGGHG, FZD8, FAM135B, ANKRD30B, ULBP2, HOXD12, SORBS3, EGFL6, SCGB1C1, LOC392232, HES5, CPAMD8, AHSP, SNTG1, KCNJ12, DIO3, MOXD1, KLRG2, LCE3E, TRIM6,
PAX5, ACO1, ATOH1, PDPN, BASP1-AS1, EVX1, GALR2, PTGDR, PPARG, SASH1, FAM201A, USH1G, TMEM163, SLC34A2, PODXL, STX11, KCNK17, FAM131B, SEMA5B, SPDYE4, HOXC10, ADAM8, PTPRZ1, NPNT, ABO,
OR10P1, HAPLN4, COL6A5, CXCL6, SSTR2, PRR15, CYS1, SCGB3A1, AIF1L, PDGFB, EMBP1, NKD2, BARHL2, GBX1, LOC100507043, OR9Q1, KIRREL3-AS3, FAT1, CCDC178, TMC6, ASCL2, CYP2E1, VAX2, SIGLEC9, DPY19L2P4,
HPGD, SLC6A3, CXCL12, TUBA4B, RADX, NPAS3, BAHCC1, APCDD1, MAPRE2, KCNK6, LOC729911, TRIM7, GUCY1A2, NKAIN2, FTLP10, H2AP, BRSK2, GFRA1, GABRA1, GALNT14, FANK1, CDH6, CEMIP2, CEMIP, UBASH3B,
RSPO3, KCND2, MYO1F, SNAR-B2, SHE, CR1, LOC100506178, NFATC1, TTC39A, KRTAP10-11, MYO5B, PAQR9, CRHBP, GPR6, CA10, TRHDE, PAX6-AS1, FGF3, HAR1A, DUOX2, DACT1, CHST15, SDK2, KLF14, CAV1,
LOC100128977, SLC27A2, ITGB2, SPNS2, MIR4314, SLC22A23, KLF4, DRD1, CCDC85A, LRFN5, WNT2, PRKCD, SPOCK1, LINC00475, OTOP3, MGAT4A, TUBA4A, SFRP5, TRIM15, SRP68, SLC6A17, OTOP1, KRTAP10-8, SMTNL2, CA8,
FGF5, PTPRK, EIF4E1B, TBR1, BSPRY, ATP8B1, HMX3, ANO1, SACK1B, NPW, HOXA11, MCEMP1, PAGE5, KCNH7, NOTCH1, EPHA8, UBA1, ASXL3, LPAR3, LEF1, MBP, CA2, BHLHE41, COL21A1, CFAP90,
PRKCG, NPHS2, WNK4, FOXO1, CSMD1, PLAAT5, BRINP2, OPHN1, GNGT2, RBFOX1, NPR3, PALM3, SOX18, LOC402160, ENPP5, GABRB2, KCNS1, ARAP2, NAP1L3, MDGA2, OVOL2, BEND4, FEZF1, MNX1, CNTN1,
OTOP2, IQUB, EPHB1, OR8A1, PDZRN4, ITGA5, HS3ST4, FRRS1L, SLC2A14, KLHL13, SYT13, PCSK9, ACVR1C, MIR663B, MIR1258, SHISA7, PCDH10, LOC646627, PROB1, ANKRD34B, CHL1, PLOD2, RNASE11, LOC100132891, IGF2,
CSMD2, TNFRSF10A, SLC1A3, LOC100499467, INSL4, BMAL2, IL17REL, TNFRSF18, LPL, RAB37, PROM1, TNS3, KCNC2, PDX1, PRR21, IL10RA, LOC286189, UCN, OR2C1, GRIN1, DOK5, FZD10-AS1, KIRREL3, HAMP, GLDN,
IFFO2, BICDL2, OLIG3, PLXNA4, SPAG6, C1orf116, LINC00485, DLX5, LGI2, FLJ16779, PON3, OR4L1, SLC60A1, EPB41L4A, LOC80054, TGFA, MSRB3, C2orf72, LOC100288911, NPPC, DIPK2A, PNPLA5, CACNA2D3, CHRM2, SLC9A3,
C1QL2, CALCB, DLL3, FIBCD1, GRM3, SOX9, CALCA, LATS2, FADS6, LOC100144602, LOC646576, HP, OTX1, DBX2, SYCP1, RTN4RL1, SEZ6, TMEM54, LOC284801, LRAT, SFRP2, PPP1R1A, BRINP1, LBX1, ELAVL3,
NHSL1, TRIML1, EPO, ARMH4, KAZN, CNIH3, NMNAT2, GPR37, AP1M2, CIMAP1A, CFAP300, PDE8B, SORCS3, EBF3, PAPLN, MIR618, GJC3, TBX21, JPH3, PGLYRP4, LOC641518, ANKRD36BP2, GALNT10, GIPC2, DLGAP1,
MID2, GSX1, PRKCH, SLC6A4, BMP3, TCEAL1, PCDH7, GABBR2, ADRA1A, CCNO, BEAN1, SFRP1, COL13A1, KCNA7, MIR3131, SHC2, TRPC4, KCNB2, LINC00320, MNX1-AS1, PRKCB, TRIM47, MPHOSPH6, SKOR1, HID1,
PTPRT, NPBWR1, CDH3, KCNV1, RIC3, GALNT18, GREM1, HPSE, RASSF5, SNTB1, HES4, LOC100130155, COL14A1, PHYHIPL, KRTAP10-2, PTCHD1, MYC, PLSCR4, MMP25, SUSD5, LOC100130238, ZFPM2, FOXB2, TMEM132C, CXCL16,
SLIT2, CCDC170, TMEM59L, DSC1, SLC4A10, WIPF3, LOC255480, GPC5, PROP1, FAM78B, PITPNM3, TBX18, WNT4, ST8SIA6, NTSR1, TBX15, CLSTN2, CYP24A1, LOC286002, ARX, HR, PPP1R9A, GSX2, NECAB1, GSC2,
MT1A, SRPX, PDK4, SLC15A1, MIR1469, LEUTX, B3GAT2, FBXO32, AMPH, THBD, KDR, PCAT19, LOC100132831, GNG13, RASD2, CR1L, RPRML, BEST2, NPFFR2, IGF2BP2, SLC7A3, EGFR, ADCY5, DSC2, TMEM171,
SIGLEC14, CDX4, CLIC6, TRPC3, SLITRK4, MIR34B, EDA, GIMAP1, KRTAP17-1, WWC2-AS2, HAPLN3, OR1F2P, PAGE3, HMCN1, S1PR5, GPR83, NEURL1, BTC, SLC46A2, PPM1H, OVOL1, CBX4, KCTD8, UBE2QL1, GRP,
CELSR1, BATF3, TBC1D1, TWIST2, PTCHD4, LOC648987, TGFB1, ZNF215, IFNA6, FOLH1, PCSK2, SLC35F4, RBP4, CARTPT, BASP1, OR5P2, NEXMIF, BMI1, RBM24, ADCY2, ADAMTS16, RBM11, GDNF, MET, STK32B,
LOC284379, BIK, CDO1, TMEFF2, IL1RAPL2, SLC7A10, APC2, DNAAF1, PPFIBP2, COL4A4, CALY, GHR, NPY1R, PTGER3, ROBO3, KLF2, ZRANB2-AS1, CXCR4, ULBP1, PAX9, NPY, MIR663A, HOATZ, MIR483, SLITRK5,
EDN3, KCNQ5, UGT3A2, ETV7, RASGEF1B, GRIA4, LAMA2, ZACN, PDE4B, LINGO3, STX7, REEP1, MAFA, SAMD5, CCN3, TLE6, FOSL1, FBLN5, NOG, SLC6A20, GMNC, DAB2, PTPRD, CAV2, KCNK3,
OR7A17, LAMC3, ERG, KCNA3, KRTAP10-9, MIR424, RAB9B, ELOVL7, OPRD1, NKAIN3, NKX2-4, FOXD3, EPPIN-WFDC6, ANGPT1, RTN4RL2, PEAK3, PROKR1, LRCH2, ADAMTS15, AVPR1B, FRMPD4, TRPM6, CDH23, LOC401074, OR9G1,
MCHR2, C6orf141, MT1H, HHIP, NEFM, TRPM2, PTCHD3, SLC26A4, SLIT1, FLI1, LOC100129794, ZMYND15, NKX3-1, OR4D1, MEOX2, KCNH3, IL1RAP, SGMS2, LHX4, NSUN7, RAPGEF4, CNPY1, CHD5, MAF, OR2S2,
PIP5K1B, ITGA7, MSX2P1, TUBA3C, LRP4, HAR1B, KRTAP4-2, MYCN, SHISA2, NIBAN1, SALL1, MMP15, CST6, FFAR4, MLPH, SYCP2L, PRMT8, LOC100288748, BEND6, ACADL, FBXL21P, DOCK8-AS1, WNT9B, EPB41L3, SERPINE2,
SKAP2, DLL1, CWH43, C11orf87, SLC22A3, OPCML, DMRT3, LOC554223, LVRN, CRISP2, RUNDC3B, LOC100130148, BARHL1, FOXD2-AS1, SFRP4, HBA1, OSBPL10, DYSF, HS3ST6, ELOVL3, RP2, PRLR, PAX2, CFAP47, MT1JP,
SHISA6, PTPN3, GASK1A, LGI3, RIMS4, PLAC9, SERPINB7, GRIN2A, ZBTB16, PRAC2, CR2, HOXA2, NAGS, ADAM23, NKX2-3, HTR1A, TMEM233, ZFYVE28, SALL2, CXCL1, SLC1A1, LOC389458, COL27A1, MDGA1, STUM,
PTPRU, MIR526A1, SLC25A48, SLAIN1, BOK-AS1, HSDL1, GREB1L, CRYBG1, MAST4, THBS4, RSPO2, VMO1, SLC35F1, SMOC2, DPP4, CDYL2, CPLX1, KLHL1, GRIK3, RPA4, MAB21L2, CLEC9A, LOC442459, GADD45B, GPR158,
B4GALNT3, NIPAL2, MIR4792, CCDC39, DBNDD2, CNKSR2, ZNF385B, MAGEA8, PCDH19, EPHA4, RNF125, TAC1, ADAMTS17, IGFBP7, VGLL3, KIT, SRD5A2, CTAG2, OLFML2A, PCDH8, SOWAHB, MMP17, ABRA, SP6, COBL,
GADL1, LINC00612, BOLL, FGF19, CCK, TBC1D3F, CDKN2A-AS1, SYNDIG1L, C8orf34, TOX3, LPP, CDC20B, NETO1, GLB1L3, LOC284395, C1QTNF4, JAG1, ECEL1P2, KCNK4, GRM5, DOCK8, LILRB5, NKX2-8, LOC285084, IQSEC1,
ALOX15, ANXA2R, NIPAL1, SLC16A10, LPP-AS2, CHST9, NEUROG2, ARHGAP9, NOS1AP, DPF3, WFDC12, GPR149, KCNA4, ICAM4, PCSK1, NR2F2, CLDN1, SHISAL2B, HAP1, CNGA3, SIDT1, VEGFC, HES7, F2RL1, GAB3,
BTG4, POU6F2, BNC1, SECTM1, ITGA6, RELN, LAYN, GPM6A, FRMD4B, PAWR, PITX1, GPR50, KCNMB4, ADCY8, SPOCK3, FLT4, ARHGAP45, FLJ43390, MYO3A, C5AR1, SOX3, SIM1, ADAMTSL3, NXPH3, NRG3,
KCNQ1, PABPN1L, FOXB1, NFE2, DSCAM, BMP2, ADGRA1, SHROOM4, CACNG6, BDNF, LOC729966, LOC285972, TAAR6, ARHGAP44, IRS4, DSCAML1, GIPC3, CACNA1B, KRTAP10-10, PTGER2, PRSS22, LOC338651, RCSD1, ZNF703, BOK,
LOC100507003, TRIM72, LIN7A, LOC389493, ONECUT2, ITIH5, SIX1, PABPC5, PTF1A, MYO10, CACNB4, PRAP1, SAA4, PDGFA, TESC, DGKK, ADAMTSL5, MINAR1, P2RY2, INA, RASGRF2, LMOD1, LOC389023, SLC5A8, PADI2,
MYO5C, PDLIM2, FAM43B, SLFN12, SLITRK3, RTN1, TSC22D3, WNT9A, ERICH4, TSPAN12, LOC91149, GABRD, DCC, ARHGAP20, KRT222, SFTA3, PTH2, QRFPR, RNF217-AS1, TRPM3, UTF1, GFI1, MOS, DLX1, GJB3,
SLC22A2, KDF1, ITGA11, SLC30A3, NAP1L2, KLF15, CNDP1, CABP1, GPRC5C, KCNIP4, FST, OLIG2, DPP6, SUN3, NLRP6, MIR196A2, LOC100288524, LOC100132215, GNAL, SYPL2, AMIGO2, KRT26, VWA5B2, CDC42EP5, MT3,
ADGRE3, LHX8, KCNK13, HRH3, RASSF6, LRIG1, GDF6, HS3ST2, CRB3, FRMPD1, ICOSLG, SLC17A7, AQP4, TBXT, INTS4P1, SLFN12L, PREX2, GRIK1, ABCC3, TMEM74, MFAP5, RTL4, PLEKHA7, LRRN4, RBM46,
BHLHE22, GPC4, KCNJ6, TRIM67, ATP12A, SLCO5A1, CH25H, NTRK3, FLT3, FEZF2, NEUROG3, GPR26, HMGA2, SNX16, CCDC110, LOC147670, LOC149950, TLR2, CSPG5, PDE4A, SLITRK1, PDE2A, CD33, IGDCC3, CCN2,
TPD52L1, SLITRK2, PHLDA2, DTX4, CHST8, ADCY4, COL4A6, SNCB, NGB, CDCP1, RNF223, GHSR, MSI1, KLF8, KRTAP12-3, TMEM132E, FOXL2, COL5A3, ESM1, ATP2C2, ALKAL1, IL4R, FGFR2, TRPA1, LRIG3,
PENK, IL6R, NPR1, GPR12, GALNT5, AVPR1A, ZC4H2, FAM27E5, GAD2, TNFRSF8, UTS2R, DLL4, LOC401463, TMPRSS9, AZGP1, FRMD4A, ITGA8, PGCKA1, NKX6-1, GFRA2, RYR3, FRMD8P1, CCNP, PLXND1, GNAT1,
RRAGD, SLC30A2, EMX1, HTR5A, METRNL, SVEP1, SBSN, MCIDAS, EPHA10, CRMP1, CXCL14, SYNPR, MIR4281, NXN, C7orf57, GABRA4, MYCNOS, EMILIN2, SAMD12-AS1, UNC45B, PIEZO2, TNFRSF1B, KANK3, HCRTR2, MIR4783,
TBC1D4, HMX2, SBSPON, SMPDL3A, ACP7, MMD2, CPNE4, SLC5A7, GRM1, TBC1D8B, VENTX, MALL, NTN1, NR0B1, NRIP3, OTP, ZMAT4, DRD4, LRRN1, BTN1A1, ADAMTS12, TMEM132E-DT, POU4F1, ST6GALNAC2, PRDM6,
ANKRD26P3, PRR5-ARHGAP8, COL9A2, ECEL1, EVX2, RASGRP1, MAP3K21, HCN4, CCL3, TSHR, NOTO, SLFN11, KRTAP10-4, SCN1B, CNTN5, CADPS2, APBB1IP, ALDH1A2, MAGEL2, LRRN2, CXCL3, LHFPL3, GABRQ, SEMA6D, SHANK3,
TRIM4, MIR129-2, OR7C2, N4BP3, SERTM1, CDH18, LOC153684, GJD2, SLC22A31, RNF222, SLC1A2, GATM, CCDC185, OR8B4, IL36R, ATP10A, ENTREP1, B4GALNT2, OR1I1, SEZ6L, MUC12, MBD3L1, OR4C3, PROKR2, ITPKB,
ELANE, SLC10A4, ILDR2, WNT11, PAX6, POU4F2, PLPPR1, GJB6, CD300LD, PLXNC1, AMER2, ATP4A, FFAR1, CCNA1, KRTAP4-5, SNORD93, KCNQ3, GAPDHS, ZNF860, MEGF10, GATA5, CRX, OR2T11, FGF10, OR4D6,
RDH13, MIR3687, MIR34C, TCF24, CLDN8, ZC3H12C, ARC, MOSPD1, PDGFC, NR5A2, GIMAP7, EXOC3L2, SDR16C5, MIR9-2, NMRK2, F11R, FOXJ1, PEX5L, RAX, C1QL1, PRR18, KLHL40, ADRA2A, ADCYAP1, LOC285548,
ACSM4, PLEKHD1, PTGER4, USP43, RASGEF1A, ALX4, RGS6, BLNK, MSC, GPRIN3, ADARB2, HTR7, MDFIC, KIF1A, ERICH5, TMEM221, HBM, ASZ1, ZDHHC15, PKNOX2, PAGE4, ANO4, SEMA6A, OR10G3, COL4A3,
CTXN3, GPR176, CD37, RGS7BP, EPB41L4A-DT, ROBO2, HEY2, RRAD, NRP2, ABI3, SIGLEC11, ESRRG, JPH1, GCSAML, RDH10, BMP4, WNT10B, NOS1, CITED2, MSLNL, SHISA8, NPAS1, OR2AE1, CCDC73, LOC285965,
LUZP4, RXRG, EPHA3, IL17RB, PLCG2, VSTM2A, STARD8, TRIL, PRKD1, TMEM255A, TAL1, NPTX1, KISS1R, MME, ADAMTS8, GPR4, HTR2C, LOC100128811, FOXL2NB, NLGN4X, NOTUM, FGF9, ACHE, POU3F1, RNF180,
RERG, KRT25, SP8, RASSF10, ANKRD29, ADGRG6, LHX1, CTNND2, ADAMTS20, VENTXP1, GPM6B, FBN3, LINC00466, KCNF1, TRNP1, NDNF, S100A10, MYH14, CFTR, ANKRD18DP, ANKRD20A8P, DCAF12L2, TAFA4, LRRC26, RNASE12,
FXYD5, DRC11, NR3C2, CA12, DPYSL5, TBX5, ICAM5, MYH11, EYA4, AFAP1L2, ATXN1, TRIM71, SKAP1, LRRC3B, LINC00421, LBH, SYCN, BHLHA9, GFI1B, MIR4278, DNM3, ADAMTS19, KCNC4, HS3ST3B1, LOC100507588,
ELFN2, SP5, MTNR1A, MAG, IRAK3, GABRA5, FBN2, CYP27B1, GAD1, SP9, SIGLEC16, CRIM1, SNX31, TCEAL2, SYBU, SCTR, CDC42EP1, CDK5R2, WSCD1, BMPER, SH2D3A, RFX6, ENPP4, ADRB1, CALCR,
ADAP2, BMP7, GNAS, HERC5, PRKCQ, LAMA1, OR5M9, LOC154860, IGSF21, CLC, SIRPB2, DLK1, BNC2, PKP2, KCNJ5, STMND1, TKTL2, MMP9, NKX2-5, VDR, C1S, BARX1, PAX1, ANKRD30BL, CHRDL2,
CLDN3, LGR5, PLK5, WNT7B, PITPNA, LINC00273, OCLN, SYT2, COTL1, GPR160, HES2, SYMPK, PPL, SLC22A16, NTF3, NR2E1, ESRP1, GALP, MXRA5, KRTAP19-3, SLC32A1, FAM20C, LBX1-AS1, MIR124-1, GARIN1A,
EDIL3, KLHL31, TDRD10, TCEAL5, GAB4, CIDEA, PTGS2, IL21R, LINC00955, ADRA2C, ST3GAL1, LPO, ATP2A3, EPHA6, CNFN, CYTIP, IKZF3, LOC439949, DNAAF3, NRK, ZNF212, RBP7, CCKBR, GIMAP4, ANOS1,
FOXA3, LGR6, STEAP2, TCHH, KCNS2, ANKRD63, YBX3, LOC1720, AATF, PHF24, KCNK12, SYTL4, RDH8, EFEMP1, ADAMTS18, CACNA1E, COL5A1, SYN3, ANKRD27, RGMA, SOWAHD, GABRG1, HRH2, LOC440896, KLC3,
NWD2, SLC5A5, MIR4461, GPR101, SYT10, STXBP2, GPR137B, ENPP3, CRH, C1QL3, KLF5, FOXA2, MYOD1, HSD11B2, FLRT2, ALKAL2, BAIAP3, PTPRG, EBF2, LINC00301, LOC100129662, PITX3, ABCG2, MAL2, ENTREP2,
MIR4683, NPFFR1, ANKRD19P, RUBCNL, CRLF1, HOTTIP, GFRA4, SLFN13, PLAGL1, NKAIN4, PCOLCE2, CCL24, ZSCAN10, HECW1, PRRG4, MIR4787, LORICRIN, STK3, COXFA4L2, WWTR1-AS1, GIMAP5, CHDH, CCDC140, GCGR, CTSG,
KLK4, PPP4R4, GRB10, KRTAP10-7, OR51E1, SIX4, IHH, MASP1, A4GALT, RGMB, SLC25A21, TLL2, CLDN16, GALNT17, CDS1, PWWP3B, PF4, LOC283392, POU4F3, LOC388630, ZNF804A, CACNG4, TNFRSF10A-DT, DGKZ, ANKRD33B,
LOC286177, CDH1, SV2B, CDH4, ACSS1, GRM6, NCAN, LOC157627, OLFML2B, PRKAG2, OSMR, ALX1, TFAP2A, LOC100507392, SLC24A3, NEFL, RFX4, FABP7, ACSF3, SUSD4, ADGRB1, GPAT3, TNFSF9
